microRNA set: Abca12
Species: Mus musculus
Database: miEAA, NPInter mature

microRNAs (7):
- mmu-miR-183-3p
- mmu-miR-1898
- mmu-miR-193b-3p
- mmu-miR-370-3p
- mmu-miR-1971
- mmu-miR-1981-5p
- mmu-miR-193a-3p
